Organism: Drosophila melanogaster
Source: Alliance of Genome Resources disease annotations
Evidence codes: IEA electronic annotation

Associated genes (1):
- hh (hedgehog): implicated via orthology, IEA based on IHH (Hsa), Ihh (Mmu)

Further genes annotated to more specific terms (1):
- tkv (thickveins)

Disease: brachydactyly type A1
A brachydactyly characterized by rudimentary or fused middle phalanges of all the digits and shortened proximal phalanges of the thumbs and big toes.
Identifier: DOID:0110964
Synonyms: BDA1; Farabee-Type Brachydactyly; SHORT STATURE WITH NONSPECIFIC SKELETAL ABNORMALITIES 2; SNSK2
Parent terms: is a brachydactyly; is a autosomal dominant disease; is a Short stature with nonspecific skeletal abnormalities
Child terms with annotated genes: brachydactyly type A1D (1)
